Pathway: Histamine H1 receptor mediated signaling pathway
Species: Mus musculus
Database: PANTHER Pathway, Enrichment Map gene sets
Identifier: P04385
Note: members projected from human orthologs

Genes (39):
Gng10, Gnaq, Gnb4, Gng4, Plcb2, Prkch, Gnb5, Gnb1, Prkcb, Plcg1, Prkcq, Plcg2, Gnb3, Plcb4, Prkcz, Gng7, Gng2, Itpr1, Gna11, Plcb1, Prkci, Gng3, Plcd1, Plce1, Plcb3,
Itpr3, Gng12, Gnb2, Hrh1, Gna14, Prkca, Itpr2, Prkce, Prkcd, Gng8, Plcd4, Prkcg, Gngt2, Plcz1
